Gene list: PMC4060771-170289.f1.pdf-116-MAP2K6 MAP2K6
Species: Homo sapiens
Database: Enrichr library Rummagene kinases
Study: PMC4060771
Set type: gene sets mined from supplementary tables of open-access papers
Resource: https://rummagene.com/

Genes (45):
MEIS1 MARVELD2 MAPKAP1 MEP1A MID1 LAMTOR3 MED13L MAPRE1 MMP12 MAP3K1 MAPK1 MAPK10 MAPK12 MFAP2 MGLL MMP11 MICAL2 MCC MICB MLF2 MCF2L MED20 MMP28 MAP7D3 MEN1
MMP3 MMP14 MLLT3 MOCS1 MAT2B MOB3B MEF2C MEST MICA MAP3K8 MMP7 MET MMP1 MATN2 MFAP3L MASTL MGAT4A MORC4 MED14 MAP4K4
